probability
Homo sapiens, Harmonizome dataset GeneRIF Biological Term Annotations

Set type: biological term
Association: gene-biological term associations from literature-supported statements describing functions of genes
Measurement: association by literature curation

Genes (133):
HP, DIABLO, APOE, KCNN4, CHRNB2, MMP11, CHRNB4, ABCC8, HRAS, BRCA2, TNFSF11, HLA-DQB1, MITF, MTR, TNFRSF9, TF, MIR146A, AVP, HMOX1, HBB, VHL, GHRL, DUSP12, NFKB1, ESR1,
MTOR, CXCL8, CPB2, TPH1, NME1, SPP1, SDHB, ADRB2, TNF, COL11A2, MAPT, TKTL1, ICAM1, KRT19, DIO2, MDM4, AK1, MUC5AC, CRP, F5, IFNL3, KCNB1, BRCA1, F2, IL10,
KLF6, CHRFAM7A, PON1, KIT, EDN1, IRF1, COMT, LPA, FLT3, MTHFR, DES, ALK, NPR2, ACE, SMARCB1, HLA-DRB1, CHRNA5, TRPV5, IL6, CLCN1, APC, ABCA4, SCN5A, CHRNA7, DRD2,
GRIN2B, RAD51, NES, RET, ANKK1, TRPM8, TG, FABP3, SNCA, EEF1A2, IGHE, PDPN, APP, ITGA2, RELA, MTDH, CACNA1F, CFTR, SCNN1G, CHRNA4, KLK3, CACNA1C, VKORC1, CLCN5, CDH1,
GJB1, EGFR, MIF, CYP27B1, TNFRSF11B, SLC44A2, KCNH2, LBP, VEGFA, HOXB13, NAMPT, MBL2, CHRNA3, IRF6, CSNK1E, CAPN3, PCA3, KCNQ1, ALDH2, TYMS, GSTM1, CDKN1B, CYP2C19, SUMO1, CYP2C9,
ADORA2A, AURKA, TP53, ERBB2, CCL19, AKT1, KCNE1, POLB
